Disease: viral infectious disease
Species: Rattus norvegicus
Database: Alliance of Genome Resources disease annotations
Description: A disease by infectious agent that results in infection, has material basis in Viruses.
Identifier: DOID:934
Synonyms: Viral Disease; viral diseases; Viral Infection; viral infections; Viral Infectious Diseases; Virus Disease
Parent terms: is a disease by infectious agent
Child terms with annotated genes: polyomavirus-associated nephropathy (1); adult T-cell leukemia/lymphoma (16); immunodeficiency 31B (2); viral pneumonia (5); hand, foot and mouth disease (2); vestibular neuronitis (1); respiratory syncytial virus infectious disease (40); viral hepatitis (188); acute disseminated encephalomyelitis (6); chronic fatigue syndrome (14); viral exanthem (1); DNA Virus Infections (184); Viral Skin Diseases (58); Opportunistic Infections (114); RNA Virus Infections (445); Central Nervous System Viral Diseases (15); Sexually Transmitted Diseases (148); Slow Virus Diseases (30); Tumor Virus Infections (88); Viral Eye Infections (14); Arbovirus Infections (44)
Further genes annotated only to more specific terms: 552
Evidence codes: IAGP association of genotype and phenotype; IEA electronic annotation; IEP expression pattern

Associated genes (63):
- Abo (ABO, alpha 1-3-N-acetylgalactosaminyltransferase and alpha 1-3-galactosyltransferase): implicated via orthology, IEA based on ABO (Hsa)
- Abo2 (histo-blood group ABO system transferase 2): implicated via orthology, IEA based on ABO (Hsa)
- Abo3 (histo-blood group ABO system transferase 3): implicated via orthology, IEA based on ABO (Hsa)
- Adam33 (ADAM metallopeptidase domain 33): implicated via orthology, IEA based on ADAM33 (Hsa)
- Aicda (activation-induced cytidine deaminase): marker via orthology, IEA based on AICDA (Hsa)
- Bcl2 (BCL2, apoptosis regulator): marker via orthology, IEA based on BCL2 (Hsa)
- Bcl2l1 (Bcl2-like 1): marker via orthology, IEA based on BCL2L1 (Hsa)
- Bst2 (bone marrow stromal cell antigen 2): implicated via orthology, IEA based on BST2 (Hsa)
- C3 (complement C3): implicated via orthology, IEA based on C3 (Hsa)
- Casp1 (caspase 1): marker via orthology, IEA based on CASP1 (Hsa)
- Cat (catalase): marker via orthology, IEA based on CAT (Hsa)
- Ccl12 (C-C motif chemokine ligand 12): marker via orthology, IEA based on CCL7 (Hsa)
- Ccl5 (C-C motif chemokine ligand 5): implicated via orthology, IEA based on CCL5 (Hsa) | marker via orthology, IEA based on CCL5 (Hsa)
- Ccl7 (C-C motif chemokine ligand 7): marker via orthology, IEA based on CCL7 (Hsa)
- Ccr5 (C-C motif chemokine receptor 5): marker via orthology, IEA based on CCR5 (Hsa)
- Cd14 (CD14 molecule): implicated via orthology, IEA based on CD14 (Hsa)
- Cd46 (CD46 molecule): marker via orthology, IEA based on CD46 (Hsa)
- Cd46l1 (CD46 molecule like 1): marker via orthology, IEA based on CD46 (Hsa)
- Cebpb (CCAAT/enhancer binding protein beta): implicated via orthology, IEA based on Cebpb (Mmu)
- Csf2 (colony stimulating factor 2): marker via orthology, IEA based on CSF2 (Hsa)
- Cx3cr1 (C-X3-C motif chemokine receptor 1): implicated via orthology, IEA based on CX3CR1 (Hsa)
- Cxcl10 (C-X-C motif chemokine ligand 10): marker via orthology, IEA based on CXCL10 (Hsa) | marker, IEP PMID:12909590
- Cxcr3 (C-X-C motif chemokine receptor 3): marker via orthology, IEA based on CXCR3 (Hsa)
- Dock8 (dedicator of cytokinesis 8): implicated via orthology, IEA based on DOCK8 (Hsa)
- Ehmt1 (euchromatic histone lysine methyltransferase 1): implicated via orthology, IEA based on G9a (Dme)
- Ehmt2 (euchromatic histone lysine methyltransferase 2): implicated via orthology, IEA based on G9a (Dme)
- Gria1 (glutamate ionotropic receptor AMPA type subunit 1): marker, IEP PMID:19660546
- Grin2a (glutamate ionotropic receptor NMDA type subunit 2A): marker, IEP PMID:19660546
- Ifng (interferon gamma): marker, IEP PMID:11152653
- Ifnl1 (interferon, lambda 1): marker via orthology, IEA based on IFNL1 (Hsa)
- Igf2r (insulin-like growth factor 2 receptor): implicated, IAGP PMID:15333144
- Il15 (interleukin 15): marker via orthology, IEA based on IL15 (Hsa)
- Il17a (interleukin 17A): implicated via orthology, IEA based on IL17A (Hsa)
- Il1rl1 (interleukin 1 receptor-like 1): implicated via orthology, IEA based on IL1RL1 (Hsa)
- Il1rn (interleukin 1 receptor antagonist): implicated via orthology, IEA based on IL1RN (Hsa)
- Il25 (interleukin 25): marker via orthology, IEA based on IL25 (Hsa)
- Il2rb (interleukin 2 receptor subunit beta): marker via orthology, IEA based on IL2RB (Hsa)
- Il33 (interleukin 33): marker via orthology, IEA based on IL33 (Hsa)
- Il4r (interleukin 4 receptor): implicated via orthology, IEA based on IL4R (Hsa)
- Il6 (interleukin 6): marker via orthology, IEA based on IL6 (Hsa)
- Il9 (interleukin 9): marker via orthology, IEA based on IL9 (Hsa)
- Klrk1 (killer cell lectin like receptor K1): implicated via orthology, IEA based on KLRK1 (Hsa)
- Lalba (lactalbumin, alpha): implicated via orthology, IEA based on CG8492 (Dme)
- Lyzl1 (lysozyme-like 1): implicated via orthology, IEA based on CG8492 (Dme)
- Lyzl4 (lysozyme-like 4): implicated via orthology, IEA based on CG8492 (Dme)
- Lyzl6 (lysozyme-like 6): implicated via orthology, IEA based on CG8492 (Dme)
- Mir155 (microRNA 155): marker via orthology, IEA based on MIR155 (Hsa)
- Mpo (myeloperoxidase): marker via orthology, IEA based on MPO (Hsa)
- Muc1 (mucin 1, cell surface associated): marker via orthology, IEA based on MUC1 (Hsa)
- Muc5ac (mucin 5AC, oligomeric mucus/gel-forming): marker via orthology, IEA based on MUC5AC (Hsa)
- Nfkbia (NFKB inhibitor alpha): implicated via orthology, IEA based on NFKBIA (Hsa)
- Nos2 (nitric oxide synthase 2): implicated via orthology, IEA based on NOS2 (Hsa)
- Ormdl3 (ORMDL sphingolipid biosynthesis regulator 3): marker via orthology, IEA based on ORMDL3 (Hsa)
- Plat (plasminogen activator, tissue type): marker, IEP PMID:19279110
- Postn (periostin): marker via orthology, IEA based on POSTN (Hsa)
- Spaca3 (sperm acrosome associated 3): implicated via orthology, IEA based on CG8492 (Dme)
- Spaca5 (sperm acrosome associated 5): implicated via orthology, IEA based on CG8492 (Dme)
- Tlr4 (toll-like receptor 4): marker via orthology, IEA based on TLR4 (Hsa)
- Tlr5 (toll-like receptor 5): implicated via orthology, IEA based on TLR5 (Hsa)
- Tnf (tumor necrosis factor): implicated via orthology, IEA based on TNF (Hsa) | marker via orthology, IEA based on TNF (Hsa)
- Tslp (thymic stromal lymphopoietin): marker via orthology, IEA based on TSLP (Hsa)
- Ube2h (ubiquitin-conjugating enzyme E2H): implicated via orthology, IEA based on UbcE2H (Dme)
- Vdr (vitamin D receptor): implicated via orthology, IEA based on VDR (Hsa)
